PTW/PP1 phosphatase complex
Macaca mulatta, Gene Ontology annotations

A protein serine/threonine phosphatase complex that contains a catalytic subunit (PPP1CA, PPP1CB or PPP1CC) and the regulatory subunits PPP1R10 (PNUTS), TOX4 and WDR82, and plays a role in the control of chromatin structure and cell cycle progression during the transition from mitosis into interphase.

Identifier: GO:0072357
Parent terms: is a protein phosphatase type 1 complex
Aspect: cellular component
Evidence codes: IBA biological aspect of ancestor; IEA electronic annotation; ISS sequence or structural similarity

Genes annotated directly (2):
- PPP1R10 (protein phosphatase 1 regulatory subunit 10): part of, IEA; IBA; ISS
- PRR3 (proline rich 3): part of, IBA

Genes annotated directly: part of, IEA (5):
- PPP1CA (protein phosphatase 1 catalytic subunit alpha)
- PPP1CB (protein phosphatase 1 catalytic subunit beta)
- PPP1R12A (protein phosphatase 1 regulatory subunit 12A)
- WDR82 (WD repeat domain 82)
- TOX4 (TOX high mobility group box family member 4)
